Dejerine-Sottas Disease (disorder)
Homo sapiens, DisGeNET, all sources

UMLS: C0011195
Class: Disease or Syndrome

Score 0.3 or more (7):
MPZ, PMP22, EGR2, PRX, GJB1, RFC1, AMACR

Score 0.1 to 0.3 (19):
- KIF1B (kinesin family member 1B)
- COX6A1 (cytochrome c oxidase subunit 6A1)
- DYNC1H1 (dynein cytoplasmic 1 heavy chain 1)
- GARS1 (glycyl-tRNA synthetase 1)
- LMNA (lamin A/C)
- NEFL (neurofilament light chain)
- MTMR2 (myotubularin related protein 2)
- FIG4 (FIG4 phosphoinositide 5-phosphatase)
- MFN2 (mitofusin 2)
- SLC12A6 (solute carrier family 12 member 6)
- NDRG1 (N-myc downstream regulated 1)
- GDAP1 (ganglioside induced differentiation associated protein 1)
- DHTKD1 (dehydrogenase E1 and transketolase domain containing 1)
- SH3TC2 (SH3 domain and tetratricopeptide repeats 2)
- SBF2 (SET binding factor 2)
- LRSAM1 (leucine rich repeat and sterile alpha motif containing 1)
- FGD4 (FYVE, RhoGEF and PH domain containing 4)
- COL2A1 (collagen type II alpha 1 chain)
- TNF (tumor necrosis factor)

Score below 0.1, mostly text-mined (150):
- RNMT (RNA guanine-7 methyltransferase)
- IL6 (interleukin 6)
- IL10 (interleukin 10)
- IL1B (interleukin 1 beta)
- MPO (myeloperoxidase)
- IL17A (interleukin 17A)
- PTGS2 (prostaglandin-endoperoxide synthase 2)
- NR0B1 (nuclear receptor subfamily 0 group B member 1)
- GABPA (GA binding protein transcription factor subunit alpha)
- HLA-A (major histocompatibility complex, class I, A)
- IFNG (interferon gamma)
- NFE2L2 (NFE2 like bZIP transcription factor 2)
- CCL2 (C-C motif chemokine ligand 2)
- MAD2L1BP (MAD2L1 binding protein)
- PLCE1 (phospholipase C epsilon 1)
- BCL2 (BCL2 apoptosis regulator)
- CASP3 (caspase 3)
- CBFA2T3 (CBFA2/RUNX1 partner transcriptional co-repressor 3)
- CTNNB1 (catenin beta 1)
- CBLIF (cobalamin binding intrinsic factor)
- CXCL1 (C-X-C motif chemokine ligand 1)
- HLA-DRB1 (major histocompatibility complex, class II, DR beta 1)
- MT-CO2 (mitochondrially encoded cytochrome c oxidase II)
- PLAU (plasminogen activator, urokinase)
- RELA (RELA proto-oncogene, NF-kB subunit)
- S100A9 (S100 calcium binding protein A9)
- SYT1 (synaptotagmin 1)
- TAP1 (transporter 1, ATP binding cassette subfamily B member)
- TLR2 (toll like receptor 2)
- GORASP1 (golgi reassembly stacking protein 1)
- WNK1 (WNK lysine deficient protein kinase 1)
- NLRP3 (NLR family pyrin domain containing 3)
- RBM45 (RNA binding motif protein 45)
- OCLN (occludin)
- MTCO2P12 (MT-CO2 pseudogene 12)
- AKT1 (AKT serine/threonine kinase 1)
- ANGPT2 (angiopoietin 2)
- ARG1 (arginase 1)
- BMAL1 (basic helix-loop-helix ARNT like 1)
- BCL3 (BCL3 transcription coactivator)
- KLF5 (KLF transcription factor 5)
- TSPO (translocator protein)
- C3 (complement C3)
- VPS51 (VPS51 subunit of GARP complex)
- CALCA (calcitonin related polypeptide alpha)
- CASP1 (caspase 1)
- CAT (catalase)
- RUNX2 (RUNX family transcription factor 2)
- RUNX1 (RUNX family transcription factor 1)
- ENTPD1 (ectonucleoside triphosphate diphosphohydrolase 1)
- CD68 (CD68 molecule)
- CDH1 (cadherin 1)
- CHRM3 (cholinergic receptor muscarinic 3)
- CMA1 (chymase 1)
- CLDN4 (claudin 4)
- CLDN3 (claudin 3)
- CRH (corticotropin releasing hormone)
- CRHR1 (corticotropin releasing hormone receptor 1)
- CUX1 (cut like homeobox 1)
- CYBB (cytochrome b-245 beta chain)
- DECR1 (2,4-dienoyl-CoA reductase 1)
- NQO1 (NAD(P)H quinone dehydrogenase 1)
- EGFR (epidermal growth factor receptor)
- ESR1 (estrogen receptor 1)
- PTK2B (protein tyrosine kinase 2 beta)
- FCGR3A (Fc gamma receptor IIIa)
- FLNB (filamin B)
- GAS6 (growth arrest specific 6)
- GPR4 (G protein-coupled receptor 4)
- GPX2 (glutathione peroxidase 2)
- HGF (hepatocyte growth factor)
- HLA-B (major histocompatibility complex, class I, B)
- NR4A1 (nuclear receptor subfamily 4 group A member 1)
- HP (haptoglobin)
- IL1RN (interleukin 1 receptor antagonist)
- IL12B (interleukin 12B)
- IL18 (interleukin 18)
- IDO1 (indoleamine 2,3-dioxygenase 1)
- ITGA1 (integrin subunit alpha 1)
- CYP4F3 (cytochrome P450 family 4 subfamily F member 3)
- MEFV (MEFV innate immunity regulator, pyrin)
- MICB (MHC class I polypeptide-related sequence B)
- MMP3 (matrix metallopeptidase 3)
- MMP9 (matrix metallopeptidase 9)
- MMP10 (matrix metallopeptidase 10)
- MT1A (metallothionein 1A)
- MUC2 (mucin 2, oligomeric mucus/gel-forming)
- NFKBIA (NFKB inhibitor alpha)
- NTRK1 (neurotrophic receptor tyrosine kinase 1)
- ABCB1 (ATP binding cassette subfamily B member 1)
- PLCB4 (phospholipase C beta 4)
- MAPK3 (mitogen-activated protein kinase 3)
- MAPK8 (mitogen-activated protein kinase 8)
- PTPN11 (protein tyrosine phosphatase non-receptor type 11)
- PXMP2 (peroxisomal membrane protein 2)
- S100A8 (S100 calcium binding protein A8)
- S100A12 (S100 calcium binding protein A12)
- CCL11 (C-C motif chemokine ligand 11)
- SLC3A2 (solute carrier family 3 member 2)
- SLC22A4 (solute carrier family 22 member 4)
- HLTF (helicase like transcription factor)
- SOX9 (SRY-box transcription factor 9)
- STAT3 (signal transducer and activator of transcription 3)
- TAP2 (transporter 2, ATP binding cassette subfamily B member)
- TJP1 (tight junction protein 1)
- TLR4 (toll like receptor 4)
- TPSAB1 (tryptase alpha/beta 1)
- TTR (transthyretin)
- UCP2 (uncoupling protein 2)
- VDR (vitamin D receptor)
- VEGFA (vascular endothelial growth factor A)
- SLC7A5 (solute carrier family 7 member 5)
- USO1 (USO1 vesicle transport factor)
- SOCS1 (suppressor of cytokine signaling 1)
- NR1I2 (nuclear receptor subfamily 1 group I member 2)
- CLDN2 (claudin 2)
- SCAF11 (SR-related CTD associated factor 11)
- TNFSF15 (TNF superfamily member 15)
- TLR6 (toll like receptor 6)
- NXF1 (nuclear RNA export factor 1)
- IVNS1ABP (influenza virus NS1A binding protein)
- IGF2BP1 (insulin like growth factor 2 mRNA binding protein 1)
- HPSE (heparanase)
- FGL2 (fibrinogen like 2)
- DSTN (destrin, actin depolymerizing factor)
- RIPK3 (receptor interacting serine/threonine kinase 3)
- DUSP10 (dual specificity phosphatase 10)
- LPIN1 (lipin 1)
- SIRT1 (sirtuin 1)
- ZNF281 (zinc finger protein 281)
- SEC14L2 (SEC14 like lipid binding 2)
- NOX1 (NADPH oxidase 1)
- PILRA (paired immunoglobin like type 2 receptor alpha)
- NOX4 (NADPH oxidase 4)
- ANGPTL4 (angiopoietin like 4)
- IL23A (interleukin 23 subunit alpha)
- MYDGF (myeloid derived growth factor)
- MRTFA (myocardin related transcription factor A)
- TPSB2 (tryptase beta 2)
- IL25 (interleukin 25)
- TRPM8 (transient receptor potential cation channel subfamily M member 8)
- ZBP1 (Z-DNA binding protein 1)
- HM13 (histocompatibility minor 13)
- EGLN2 (egl-9 family hypoxia inducible factor 2)
- IL17F (interleukin 17F)
- IMMP1L (inner mitochondrial membrane peptidase subunit 1)
- MIR155 (microRNA 155)
- MIR146B (microRNA 146b)
- RAB4B-EGLN2 (RAB4B-EGLN2 readthrough (NMD candidate))
- LINC02210-CRHR1 (LINC02210-CRHR1 readthrough)
